# 9+0 motile cilium

Organism: Bos taurus
Source: Gene Ontology annotations
Aspect: cellular component
Evidence codes: IEA electronic annotation

A motile cilium where the axoneme has a ring of nine outer microtubule doublets but no central microtubules (and is therefore called a 9+0 axoneme).

Genes annotated directly: located in, IEA (5):
ENKUR, DNAH11, DNAH5, CFAP45, ODAD4

Identifier: GO:0097728
Synonyms: motile 9+0 cilium
Parent terms: is a motile cilium
